GO term: protein O-linked glycosylation via mannose
Species: Sus scrofa
Database: Gene Ontology annotations
Description: A glycoprotein biosynthetic process starting with the covalent linkage of a mannose via an alpha-glycosidic bond to the oxygen atom of a serine or threonine side chain in a protein, which can be further elongated with the sequential addition of sugar units resulting in the formation of a protein O-linked glycan.
Identifier: GO:0035269
Synonyms: protein amino acid O-linked mannosylation
Parent terms: is a protein O-linked glycosylation
Aspect: biological process
Evidence codes: IBA biological aspect of ancestor; IEA electronic annotation; ISS sequence or structural similarity

Genes annotated directly (6):
- RXYLT1 (ribitol xylosyltransferase 1): involved in, IEA; IBA
- TMTC1 (transmembrane O-mannosyltransferase targeting cadherins 1): involved in, IEA
- LOC110256581 (protein O-linked-mannose beta-1,4-N-acetylglucosaminyltransferase 2): involved in, IBA
- FKTN (fukutin): involved in, IEA
- DPM1 (dolichyl-phosphate mannosyltransferase subunit 1, catalytic): involved in, ISS; IEA
- TMEM260 (transmembrane protein 260): involved in, IEA

Genes annotated directly: involved in, IBA; IEA (10):
TMTC2, TMTC3, POMT2, FKRP, B4GAT1, LARGE2, TMTC4, LARGE1, POMT1, CRPPA
